GO term: CCL21-activated CCR7 signaling pathway
Species: Macaca mulatta
Database: Gene Ontology annotations
Description: The series of molecular signals initiated by the binding of the C-C chemokine CCL21 to a C-C chemokine type 7 receptor (CCR7) on the surface of a target cell, and ending with the regulation of a downstream cellular process, e.g. transcription.
Identifier: GO:0038120
Synonyms: CCL21-activated CCR7 signalling pathway
Parent terms: is a chemokine (C-C motif) ligand 21 signaling pathway; is a C-C chemokine receptor CCR7 signaling pathway
Aspect: biological process
Evidence codes: IEA electronic annotation

Genes annotated directly (2):
- CCR7 (C-C motif chemokine receptor 7): involved in, IEA
- CCL21 (C-C motif chemokine ligand 21): involved in, IEA
